Organism: Caenorhabditis elegans
Source: Gene Ontology annotations
Aspect: biological process
Evidence codes: IEA electronic annotation

Genes annotated directly (2):
- lite-1 (High-energy light unresponsive protein 1): involved in, IEA
- gur-3 (Gustatory receptor family protein 3): involved in, IEA

Further genes annotated to more specific terms (251):
atx-2, C03H5.7, C03H5.9, C06B3.1, C55A1.1, daf-1, daf-11, daf-7, egl-19, egl-46, F10A3.12, F57C9.6, F59A1.15, gcy-18, gcy-23, gcy-29, gcy-8, gcy-9, glb-5, glr-3, glr-7, glr-8, goa-1, gpa-3, ift-74,
ift-81, K05D4.9, K10C9.4, K11E4.6, lim-6, lov-1, mec-1, mec-10, mec-12, mec-14, mec-15, mec-18, mec-2, mec-4, mec-6, mec-7, mec-9, nmur-3, npr-3, odr-1, odr-10, pde-1, pde-2, pde-3, pde-5,
pef-1, pezo-1, pkd-2, R10E8.5, sel-12, sra-1, sra-10, sra-11, sra-12, sra-13, sra-14, sra-2, sra-3, sra-32, sra-33, sra-34, sra-35, sra-36, sra-37, sra-38, sra-39, sra-4, sra-6, sra-7, sra-8,
sra-9, srb-18, srb-19, srb-6, sri-10, sri-11, sri-12, sri-13, sri-14, sri-15, sri-16, sri-17, sri-4, sri-5, sri-6, sri-7, sri-9, sro-1, srx-97, str-1, str-101, str-102, str-103, str-106, str-108,
str-109, str-111, str-112, str-113, str-114, str-115, str-116, str-118, str-119, str-120, str-121, str-123, str-124, str-125, str-129, str-130, str-131, str-134, str-135, str-136, str-138, str-139, str-140, str-141, str-143,
str-144, str-145, str-146, str-148, str-149, str-150, str-151, str-153, str-154, str-155, str-156, str-158, str-159, str-160, str-161, str-162, str-163, str-164, str-165, str-166, str-168, str-169, str-170, str-171, str-172,
str-173, str-174, str-175, str-177, str-178, str-180, str-181, str-182, str-185, str-187, str-188, str-190, str-193, str-196, str-198, str-199, str-2, str-200, str-204, str-205, str-206, str-207, str-208, str-209, str-211,
str-214, str-217, str-220, str-221, str-222, str-225, str-226, str-227, str-228, str-229, str-230, str-231, str-232, str-233, str-236, str-238, str-240, str-243, str-244, str-245, str-246, str-247, str-248, str-249, str-250,
str-252, str-253, str-254, str-255, str-256, str-257, str-258, str-260, str-261, str-262, str-263, str-264, str-267, str-268, str-3, str-77, str-78, str-79, str-81, str-82, str-83, str-84, str-85, str-86, str-87,
str-88, str-89, str-90, str-92, str-93, str-94, str-96, str-97, str-99, T06C12.11, tax-4, tbg-1, tmc-1, unc-2, W08G11.5, Y105C5B.8, Y19D10A.1, Y19D10A.2, Y37H2C.4, Y45G12C.10, Y45G12C.6, Y57G11C.46, Y6E2A.1, Y9C9A.5, ZK813.5,
zyg-1

GO term: detection of stimulus
The series of events in which a stimulus is received by a cell or organism and converted into a molecular signal.
Identifier: GO:0051606
Synonyms: stimulus detection
Parent terms: is a response to stimulus
Child terms with annotated genes: detection of external stimulus (40); detection of abiotic stimulus (40); detection of chemical stimulus (207); detection of biotic stimulus (2); detection of stimulus involved in sensory perception (223)
